Gene set: ulcerative colitis
Species: Homo sapiens
Database: Harmonizome dataset DISEASES Experimental Gene-Disease Association Evidence Scores
Description: A colitis that is predominantly confined to the mucosa located_in colon and includes characteristic ulcers, or open sores. (Human Disease Ontology, DOID_8577)
Set type: disease
Association: gene-disease associations by integrating evidence from experimental studies
Measurement: genetic association by data aggregation from genome-wide association and other genetic association studies

Genes (111):
CARD9, HLA-DRB1, APEH, TNFAIP3, ATF6B, TNXB, IFNG, EMSY, GNA12, AMZ1, PUS10, NXPE1, FCGR2A, IL1R1, PTOV1, DAP, SORCS2, AASDHPPT, PLCG2, PIK3C2B, RNF186, ZPBP2, ICOSLG, GPR35, KPNA7,
LSP1, CXCR2, VEGFA, TNFRSF6B, SLMAP, CRADD, NRG3, CEP72, TRAM2, NUP153, PRXL2B, PTGER4, CCL25, MST1, PARK7, FBLN2, BSN, NXN, OTUD3, TUBGCP4, TSPAN18, NKX2-3, PRDM1, IL10, IL23R,
AK5, IRF5, GSDMB, ZFP90, CDH3, IL7R, SEMA3D, FBXO9, WNT4, SLC26A3, KIF21B, IL26, ZNF767P, IL17REL, NUP42, MRGPRX4, HMHB1, CUL2, HLA-DQA1, AQP12B, CAMK1G, C2CD3, AKR1B1, ADAD1, PRRT1,
INAVA, INSL4, RAB32, JAK2, DLD, TNFSF15, TAFA1, TSKU, TMEM170A, HLA-A, HDAC9, CIITA, MYH13, RBM26, RSPO2, B4GALNT1, GJB2, BPIFB4, MKX, CCNY, ZP2, SATB2, CD28, HLA-DOB, IL19,
SH3BP4, SNAPC4, MUSK, LAMB1, FBXL17, COQ8A, CDH13, ARPC2, GPC5, CACNA2D1, BMPER
